# CEBPE (CCAAT enhancer binding protein epsilon)

Organism: Homo sapiens
Source: ChEA3 tissue library, endocrine glands
Content: genes co-expressed with the factor in samples of this tissue

Co-expressed genes (300):
ETV7, EBI3, RP11-466C23.5, WDR45BP1, PRELID3BP3, ZNF479, SIGLEC29P, KRTAP4-11, GLULP3, FGL1, MTND6P7, RP11-439E19.6, WBP1LP7, GPR84, GNGT2, SYF2P2, RP11-501C14.7, RBMXL2, UBE2V2P2, LGALS9B, HMGB3P23, HK3, RHOXF1, SPIC, CD200R1,
MIA-RAB4B, RP11-1195F20.7, AC015688.3, PIP5K1P2, RP11-136I14.3, RP11-534I8.1, CD200R1L, CT45A7, RP1-121G13.3, CTD-2311A18.1, AL031601.4, TMIGD3, BANF1P4, RP11-364P2.2, PPATP1, MTCO1P17, RP11-814E24.3, P2RY10BP, RPL31P12, FOLR2, OR2T2, SNX19P1, CTD-2139B15.1, RPL7L1P9, OR2AF1P,
SEPTIN7P5, RP4-595K12.2, HSPE1P27, AC069154.4, SIGLEC14, HPGDS, FCGR3A, AC005017.2, SIGLEC9, HESX1, MTND1P11, RP3-497J21.1, RP11-139K1.2, DUTP8, OR10AE1P, GABRA6, DCLRE1CP1, PRSS46P, RP11-444J21.2, ODF1, TKTL1, GPBAR1, SUPT20HL2, CXCR2P1, ZRSR2P1,
AVP, RP4-717M23.2, COX7CP1, CTD-2370N5.3, ADGRE4P, RP11-82O19.2, VN1R71P, FEZ1, RP5-1009N12.1, RP11-40B20.1, RP11-274B18.3, RP11-545M17.3, CTSL3P, DOK2, GSTP1P1, RPSAP2, DSTNP4, RP1-276J11.3, OR4B2P, AC083863.5, PWP2, AC104306.4, RP11-643N23.1, RP11-467H10.1, GAGE12E,
NRBF2P3, NACAP6, RP4-630J13.1, OR52S1P, RP1-152L7.9, NPM1P17, RP11-1081L13.3, RPL36AP10, OR10AA1P, RP11-1315F8.2, RP11-312A15.3, JKAMPP1, RPSAP60, HNRNPA1P31, CTD-2335O3.2, RNASE1, HAUS1P3, RP3-419C19.2, AC135999.2, OR6C6, SIGLEC12, TMF1P1, PROZ, GLRA2, CIR1P2,
ARL2BPP4, CTD-2537I9.19, PSMA3P1, RBM22P13, MTND2P20, RP11-107P7.6, RPL35P6, AC074141.1, HNMT, MTND4P21, CDCA4P2, RP11-547L9.1, OR5M11, RTP1, IRF8, RP11-1319K7.1, RP11-195E2.2, APBB1IP, RP11-157J24.1, CTB-25J19.1, HNRNPA3P4, ZNF679, ARHGAP25, RARS1P1, RPL35AP3,
TASL, RP11-415D17.1, OR10W1, C22orf42, UBE2Q2P6, RPL21P44, TBC1D3H, RPL7P16, DNAJA1P4, RP11-458I7.1, PP2D1, RUBCNL, NTAN1P2, RP11-642D6.1, TMEM14DP, ST6GALNAC4P1, OXT, CT45A10, KRT18P26, RP11-759A9.2, ZDHHC11, LIPT1P1, CTD-2014B16.1, RP11-1217F2.22, SNRPCP4,
AC002056.3, VDAC1P10, CEACAM4, DAB2, RNFT1P3, RP11-81M19.1, LILRA2, CMKLR1, RPS12P2, SLC15A5, RP11-215D10.1, CRYBB1, RAB40AL, RP11-175P19.2, AC006028.11, CYP2A6, CARD17P, RP11-139E19.2, KRT8P41, KRTAP4-7, C1orf162, PRSS41, SRD5A3P1, PHB1P19, GIMAP1,
NUDT16L2P, RP11-507K13.4, PRPS1L1, SDAD1P2, MAPK6P4, GAPDHP36, OR5K2, RP11-166J5.1, KRT8P48, ITIH6, HAVCR2, PHB1P7, KRT18P3, CYP2T1P, MROH9, HPRT1, AC092568.1, JAML, NPM1P13, LILRB2, KRT8P37, MRPL9P1, RP11-1348G14.7, ABCA11P, AC104131.1,
HSF2BP, SNHG28, GPR34, TBX19, RNF212B, APOBR, HMOX1, CEACAM21, IGSF21, WASF4P, RAP2B, NPM1P36, LINC00265-2P, CD5L, CREG1, GKN2, WI2-89927D4.1, CCSAP, ITSN1, NPM1P2, CD300A, FABP5P3, PRTFDC1, NPL, RP11-392A14.9,
PGGT1BP1, KRT8P25, FANCL, HRH2, CTD-2313J17.3, SEMG1, CTA-246H3.11, RPL7P45, MTND5P15, DEF6, OFCC1, RP11-754I20.3, OASL, LAGE3P1, VIM2P, IKBKE, CH17-13I23.1, NECAP2, SH3GL1P3, RP11-382A20.1, C1QL3, NME9, B3GNT8, TMSB4XP2, CT47B1,
AP000705.8, VNN1, FES, TCAIM, CCR1, RNF130, CTD-3018O17.6, RPSAP7, MMD, MTND2P33, GAB3, TAS2R31, GAB4, HMGB1P3, MARCHF1, NRROS, SIGLEC10, ZCCHC8, GPN3P1, CYBB, CARD6, SKP1P1, PLCB2, RP11-410L14.1, CCL24
